Organism: Mus musculus
Source: Gene Ontology annotations
Aspect: biological process
Evidence codes: ISO sequence orthology

Genes annotated directly (1):
- Cst3 (cystatin C): involved in, ISO

GO term: negative regulation of collagen catabolic process
Any process that decreases the rate, frequency or extent of collagen catabolism. Collagen catabolism is the proteolytic chemical reactions and pathways resulting in the breakdown of collagen in the extracellular matrix.
Identifier: GO:0010711
Synonyms: down regulation of collagen catabolic process; down-regulation of collagen catabolic process; downregulation of collagen catabolic process; negative regulation of collagen breakdown; negative regulation of collagen catabolism; negative regulation of collagen degradation
Parent terms: is a negative regulation of catabolic process; is a regulation of collagen catabolic process; is a negative regulation of collagen metabolic process
Regulates: negatively regulates collagen catabolic process
